GO term: positive regulation of NK T cell activation
Species: Gallus gallus
Database: Gene Ontology annotations
Description: Any process that activates or increases the frequency, rate or extent of natural killer T cell activation.
Identifier: GO:0051135
Synonyms: positive regulation of natural killer T cell activation; positive regulation of natural T cell activation; positive regulation of NK T lymphocyte activation; positive regulation of NK T-cell activation; positive regulation of NK T-lymphocyte activation; positive regulation of NKT cell activation
Parent terms: is a positive regulation of alpha-beta T cell activation; is a regulation of NK T cell activation
Regulates: positively regulates NK T cell activation
Child terms with annotated genes: positive regulation of NK T cell proliferation (2)
Aspect: biological process
Evidence codes: IEA electronic annotation

Genes annotated directly (3):
- IL12B (interleukin 12B): involved in, IEA
- HSPH1 (heat shock protein family H (Hsp110) member 1): involved in, IEA
- IL12A (interleukin 12A): involved in, IEA

Further genes annotated to more specific terms (1):
- RASAL3 (RAS protein activator like 3)
